# G protein-coupled peptide receptor activity (GO:0008528)

Organism: Mus musculus
Source: miEAA, GO Annotations indirect mature

microRNAs (63):
mmu-miR-466b-5p, mmu-miR-669h-3p, mmu-miR-466p-3p, mmu-miR-599, mmu-miR-301b-3p, mmu-miR-466a-3p, mmu-miR-3065-5p, mmu-miR-467g, mmu-miR-362-3p, mmu-miR-297b-3p, mmu-miR-592-5p, mmu-miR-466m-5p, mmu-miR-466j, mmu-miR-374c-5p, mmu-miR-669n, mmu-miR-466n-5p, mmu-miR-1b-5p, mmu-miR-692, mmu-miR-466o-3p, mmu-miR-466i-5p, mmu-miR-467f, mmu-miR-17-5p, mmu-miR-466m-3p, mmu-miR-466o-5p, mmu-miR-126a-5p,
mmu-miR-503-5p, mmu-miR-669k-3p, mmu-miR-669m-5p, mmu-miR-1199-5p, mmu-miR-466e-3p, mmu-miR-374b-5p, mmu-miR-686, mmu-miR-448-3p, mmu-miR-3073a-3p, mmu-miR-466k, mmu-miR-134-5p, mmu-miR-381-3p, mmu-miR-329-3p, mmu-miR-9-5p, mmu-miR-466l-3p, mmu-miR-466c-5p, mmu-miR-669j, mmu-miR-466d-3p, mmu-miR-466l-5p, mmu-miR-539-3p, mmu-miR-369-3p, mmu-miR-669i, mmu-miR-19b-3p, mmu-miR-466c-3p, mmu-miR-335-3p,
mmu-miR-466b-3p, mmu-miR-466n-3p, mmu-miR-669m-3p, mmu-miR-466f-3p, mmu-miR-669f-3p, mmu-miR-466d-5p, mmu-miR-495-3p, mmu-miR-324-3p, mmu-miR-466i-3p, mmu-miR-340-5p, mmu-miR-24-3p, mmu-miR-1192, mmu-miR-466h-5p
